GO term: postsynaptic density organization
Species: Macaca mulatta
Database: Gene Ontology annotations
Description: A process that results in the assembly, arrangement of constituent parts, or disassembly of a postsynaptic density, a region that lies adjacent to the cytoplasmic face of the postsynaptic membrane at excitatory synapse.
Identifier: GO:0097106
Synonyms: post synaptic density organization; post-synaptic density organization; postsynaptic density organisation; PSD organization
Parent terms: is a postsynaptic specialization organization
Child terms with annotated genes: postsynaptic density assembly (10); postsynaptic density protein 95 clustering (4); maintenance of postsynaptic specialization structure (9)
Aspect: biological process
Evidence codes: IBA biological aspect of ancestor; IEA electronic annotation

Genes annotated directly (2):
- CNTNAP1 (contactin associated protein 1): involved in, IEA
- TMEM108 (transmembrane protein 108): involved in, IBA; IEA

Further genes annotated to more specific terms (20):
- CSMD2 (CUB and Sushi multiple domains 2)
- NLGN1 (neuroligin 1)
- DLG4 (discs large MAGUK scaffold protein 4)
- SYNGAP1 (synaptic Ras GTPase activating protein 1)
- C1QL3 (complement C1q like 3)
- DLG1 (discs large MAGUK scaffold protein 1)
- NRXN2 (neurexin 2)
- ZDHHC12 (zinc finger DHHC-type palmitoyltransferase 12)
- C1QL2 (complement C1q like 2)
- LRRC4 (leucine rich repeat containing 4)
- DLG3 (discs large MAGUK scaffold protein 3)
- SHANK3 (SH3 and multiple ankyrin repeat domains 3)
- RELN (reelin)
- CADM1 (cell adhesion molecule 1)
- DLG2 (discs large MAGUK scaffold protein 2)
- NRXN1 (neurexin 1)
- NRXN3 (neurexin 3)
- PRICKLE1 (prickle planar cell polarity protein 1)
- NLGN2 (neuroligin 2)
- TANC2 (tetratricopeptide repeat, ankyrin repeat and coiled-coil containing 2)
